PRKCG
Homo sapiens, Harmonizome dataset Pathway Commons Protein-Protein Interactions

protein kinase C, gamma. Protein kinase C (PKC) is a family of serine- and threonine-specific protein kinases that can be activated by calcium and second messenger diacylglycerol. PKC family members phosphorylate a wide variety of protein targets and are known to be involved in diverse cellular signaling pathways. PKC also serve as major receptors for phorbol esters, a class of tumor promoters. Each member of the PKC family has a specific expression profile and is believed to play distinct roles in cells. The protein encoded by this gene is one of the PKC family members. This protein kinase is expressed solely in the brain and spinal cord and its localization is restricted to neurons. It has been demonstrated that several neuronal functions, including long term potentiation (LTP) and long term depression (LTD), specifically require this kinase. Knockout studies in mice also suggest that this kinase may be involved in neuropathic pain development. Defects in this protein have been associated with neurodegenerative disorder spinocerebellar ataxia-14 (SCA14). [provided by RefSeq, Jul 2008] (NCBI Entrez Gene Database, 5582)

Link: http://www.ncbi.nlm.nih.gov/gene/5582
Set type: interacting protein
Association: protein-protein associations from low-throughput or high-throughput protein-protein interaction data
Measurement: association by data aggregation

Genes (289):
PICK1, FZD4, GRIN2D, GRIN2A, SGK1, TRIM28, TRAF2, BRAF, CACNB2, CACNA1A, RASA1, CXCL10, SHC1, FGR, SRC, APTX, CHRM4, STAT1, HSP90AA1, STAT5A, CAMKK2, CD3G, ITGB2, CSNK1G2, MMP14,
JAK1, EPHA2, GSK3B, TP53, CHRM3, CSNK1G3, UBC, PIK3C2B, TRPV6, MAPK14, PLK1, YES1, RANBP10, RPS6KA3, STAT5B, CYTH2, AFAP1, CHUK, RANBP9, SHC3, ERBB2, CAMK2B, MAPK3, PTPN1, CDK5,
WNT5A, PAK4, SOS1, LYN, CASR, WEE1, RPS6KB2, PTPN6, FGFR4, PF4, PLA2G4A, NFKBIA, IFNGR1, PLCG2, NUMB, GABRA1, EIF4E, CXCL9, GSK3A, CNGA3, NLK, SPHK1, PARD6B, MELK, SPHK2,
STAT6, TNK1, TYK2, RASAL2, GRIN2B, PLCG1, YWHAE, GRM5, GAB3, PEBP4, VTN, HCK, FER, CHAT, BLK, RXRB, CHRM2, RARA, MAPK1, DAB2IP, NOXA1, ULK3, MAP3K2, PLD1, ZAP70,
SLK, GFAP, CD3E, INSR, EPHB2, APP, CACNB1, TBK1, GNAI2, TRPC3, TRADD, FES, STX4, PRKCQ, CSNK1G1, AURKA, STAT4, TIAM1, KCNC4, CNGB1, CHRM1, CXCR3, RXRG, EPHB4, GRK2,
PIK3C2A, NFKB1, PDLIM5, GAB2, CCL11, ORAI1, CXCL11, CRADD, PRKDC, PARD3, ADAM17, GRIP2, DVL2, ERBB3, MARK4, ATR, MAPK15, CAMK2A, GRIN2C, EXOC5, NRG1, ABL1, RIPK1, RPS6KA1, ANXA7,
GRAP, CDK9, MAPT, OCLN, STXBP1, ARHGEF7, C5AR1, PA2G4, JAK2, FGFR2, IGF1, IKBKG, IBTK, RELA, ATM, RPS6KA4, PIK3CG, TRIM5, HLA-DRB1, PIK3R5, RAF1, HLA-DRA, GJA1, RXRA, GJA3,
PNMA1, KIR3DL1, FLNA, CACNA1E, SLC24A1, CHRM5, EPHA5, NF1, CNGB3, RGS2, SCN3A, CRK, GRIA2, TRPC6, CDK1, GRIA3, TOP2A, NEK9, PEBP1, STAT2, NRGN, CACNA1B, SH3BP2, GRIN1, ARHGEF25,
MAP3K11, RPS6KA6, PHKG2, YWHAG, CSK, PIK3CD, RIGI, CDK7, CD5, PRKAA1, CNGA1, GRIP1, BCAR1, CACNB4, MAP4K2, TBXA2R, STK16, PIK3CB, EGFR, ERBB4, MTOR, SLC24A2, FZD2, PTK2, GRIN3A,
IRS1, CAMK2D, GRIA4, CCHCR1, RASA2, CXCL13, HSP90AB1, ROCK2, NGFR, ARAF, RASA4B, SDC4, IFNG, CSNK1A1L, EPHA7, SHC2, CABIN1, HRAS, RASA4, SDC2, DAB2, PTK2B, CD3D, SOS2, YWHAB,
FYN, PIK3CA, FGFR3, CDK3, CDC42, CACNB3, PLD2, GNAI3, CDK2, GNAZ, FGFR1, PIK3C3, CDK12, CSNK1D, IGF1R, STXBP3, FRS2, GAB1, CD4, EPHB3, IKBKB, ABL2, PARD6A, HSPA4, CD247,
GABRA4, PPP1R14A, NFE2L2, CSNK1E, CSNK1A1, TEC, HABP4, LCK, EPHB1, GNAI1, GRIA1, GNAO1, AURKB, STAT3
